# bile

Organism: Danio rerio
Source: ZFIN single-gene phenotypes, by affected structure or process
Aspect: zebrafish anatomy

Zebrafish bile contains the bile alcohol cyprinol sulfate.

Genes whose perturbation gives this phenotype (2):
- cnr2 (cannabinoid receptor 2): (accumulation liver) cnr2<zf680/zf680> (TU) ZDB-PUB-160218-3
- cnr1 (cannabinoid receptor 1): (accumulation liver) cnr1<zf679/zf679> (TU) ZDB-PUB-160218-3

Identifier: ZFA:0005857
Parent terms: is a portion of organism substance
